# skin disease

Organism: Homo sapiens
Source: DISEASES (Jensen lab), knowledge channel; confidence from 1 to 5

An integumentary system disease that is located in skin.

Genes annotated directly (7):
- ACTB (actin beta): confidence 2, AmyCo | confidence 4, AmyCo
- GSN (gelsolin): confidence 4, AmyCo | confidence 5, MedlinePlus
- KRT14 (keratin 14): confidence 3, AmyCo | confidence 4, AmyCo; UniProtKB-KW | confidence 5, MedlinePlus
- ACTG1 (actin gamma 1): confidence 2, AmyCo | confidence 4, AmyCo
- KRT5 (keratin 5): confidence 3, AmyCo | confidence 4, AmyCo; UniProtKB-KW | confidence 5, MedlinePlus
- LGALS7 (galectin 7): confidence 2, AmyCo | confidence 4, AmyCo
- KRT1 (keratin 1): confidence 3, AmyCo | confidence 4, AmyCo; UniProtKB-KW | confidence 5, MedlinePlus

Genes annotated directly: confidence 5, MedlinePlus (119):
ABCA12, ADGRE2, AIRE, ALDH18A1, ALOX12B, ALOXE3, ANGPT1, ATP2A2, ATP2C1, ATP6AP1, ATP6AP2, ATP6V0A2, ATP6V1A, ATP6V1E1, ATP7A, BRAF, BTNL2, CA12, CARD11, CARD14, CASP14, CCL2, CERS3, CLEC16A, CTC1,
CTLA4, CTNNB1, CYLD, CYP27B1, CYP4F22, EFEMP2, ELN, ERBB3, ERCC6, ERCC8, F12, FBLN5, FERMT1, FGFR2, FGFR3, FLG, GSTM1, HLA-A, HLA-B, HLA-C, HLA-DMB, HLA-DPB1, HLA-DQA1, HLA-DQA2, HLA-DQB1,
HLA-DQB2, HLA-DRA, HLA-DRB1, HLA-DRB5, HRAS, HS3ST6, HSPA1B, ICOS, IFNG, IKBKG, IKZF4, IL12B, IL13, IL16, IL1B, IL1RN, IL2, IL23R, IL2RA, IL31RA, IL4, KLRK1, KNG1, KRAS, KRT10,
KRT13, KRT4, LIPN, LTA, LTBP4, MICA, MIF, MTHFR, MYOF, NCSTN, NIPAL4, NLRP1, NOS3, NOTCH4, NRAS, OSMR, PIK3CA, PLG, PNPLA1, POFUT1, POGLUT1, PRDX5, PSEN1, PSENEN, PTPN22,
PYCR1, RAET1L, RECQL4, SERPING1, SH3BP2, SPINK5, STX17, TEK, TERC, TGM1, TGM5, TLR1, TNF, TRAF1, TRAF3IP2, TSBP1, ULBP3, USB1, UVSSA

Genes annotated directly: confidence 5, MedlinePlus | confidence 4, UniProtKB-KW (22):
- COL17A1 (collagen type XVII alpha 1 chain)
- COL7A1 (collagen type VII alpha 1 chain)
- DKC1 (dyskerin pseudouridine synthase 1)
- GJA1 (gap junction protein alpha 1)
- GJB3 (gap junction protein beta 3)
- GJB4 (gap junction protein beta 4)
- ITGA6 (integrin subunit alpha 6)
- ITGB4 (integrin subunit beta 4)
- KRT17 (keratin 17)
- KRT83 (keratin 83)
- LAMA3 (laminin subunit alpha 3)
- LAMB3 (laminin subunit beta 3)
- LAMC2 (laminin subunit gamma 2)
- NHP2 (NHP2 ribonucleoprotein)
- NOP10 (NOP10 ribonucleoprotein)
- PLEC (plectin)
- RTEL1 (regulator of telomere elongation helicase 1)
- SLURP1 (secreted LY6/PLAUR domain containing 1)
- SMARCAD1 (SNF2 related chromatin remodeling ATPase with DExD box 1)
- TERT (telomerase reverse transcriptase)
- TINF2 (TERF1 interacting nuclear factor 2)
- WRAP53 (WD repeat containing antisense to TP53)

Genes annotated directly: confidence 4, UniProtKB-KW (42):
- AAGAB (alpha and gamma adaptin binding protein)
- ABCB6 (ATP binding cassette subfamily B member 6 (LAN blood group))
- ACD (ACD shelterin complex subunit and telomerase recruitment factor)
- AQP5 (aquaporin 5)
- CAST (calpastatin)
- CD151 (CD151 molecule (Raph blood group))
- CTSC (cathepsin C)
- DCLRE1B (DNA cross-link repair 1B)
- DSG1 (desmoglein 1)
- DSP (desmoplakin)
- DST (dystonin)
- ENOSF1 (enolase superfamily member 1)
- EXPH5 (exophilin 5)
- GJB2 (gap junction protein beta 2)
- GJB6 (gap junction protein beta 6)
- ITGA3 (integrin subunit alpha 3)
- JUP (junction plakoglobin)
- KANK2 (KN motif and ankyrin repeat domains 2)
- KDSR (3-ketodihydrosphingosine reductase)
- KLHL24 (kelch like family member 24)
- KRT16 (keratin 16)
- KRT6A (keratin 6A)
- KRT6B (keratin 6B)
- KRT6C (keratin 6C)
- KRT9 (keratin 9)
- LORICRIN (loricrin cornified envelope precursor protein)
- MBTPS2 (membrane bound transcription factor peptidase, site 2)
- PARN (poly(A)-specific ribonuclease)
- PERP (p53 apoptosis effector related to PMP22)
- POMP (proteasome maturation protein)
- RHBDF2 (rhomboid 5 homolog 2)
- RSPO1 (R-spondin 1)
- SASH1 (SAM and SH3 domain containing 1)
- SERPINB7 (serpin family B member 7)
- SNAP29 (synaptosome associated protein 29)
- TAT (tyrosine aminotransferase)
- TRPM4 (transient receptor potential cation channel subfamily M member 4)
- TRPV3 (transient receptor potential cation channel subfamily V member 3)
- TUFT1 (tuftelin 1)
- TYMS (thymidylate synthetase)
- VPS33B (VPS33B late endosome and lysosome associated)
- WNT10A (Wnt family member 10A)

Genes annotated directly: confidence 4, AmyCo (11):
- APOA4 (apolipoprotein A4)
- ACTA2 (actin alpha 2, smooth muscle)
- SERPINA1 (serpin family A member 1)
- APCS (amyloid P component, serum)
- INS (insulin)
- C9 (complement C9)
- CST3 (cystatin C)
- C3 (complement C3)
- APOA1 (apolipoprotein A1)
- LAMA1 (laminin subunit alpha 1)
- APOE (apolipoprotein E)

Further genes annotated to more specific terms (248):
MC1R SBDS RAB27A COL5A2 OCA2 AP3D1 LSP1 ITPKC COL1A2 FOXN1 CASP8 APCDD1 ALDH3A2 HCCS TOX3 SUFU LIFR C3orf52 ARHGAP36 VHL MLPH MVK ERCC2 PTEN KRT85
BRIP1 SLC45A2 BCS1L RBM28 AP3B1 NLRP3 BLOC1S3 CHRNA1 COL1A1 DLL4 LRMDA C1R DNA2 CDH1 ASXL1 LEMD3 MITF ECM1 CYP19A1 DPF2 ARID1A ADRA2A COL12A1 ARHGAP31 SNAI2
NFKBIA CHRNG AHSG DSC3 UBE3B B3GALT6 RBPJ LPAR6 PLOD1 AEBP1 POLH TRPS1 RAPSN PRDM5 TSC2 SMARCA2 SMARCC2 ERCC5 ABCC6 AKT2 THBS2 HPS6 MARS1 KIT BSCL2
CDH3 LIPE MPLKIP NBN WDR35 PLIN1 GTF2E2 SAA1 XPA RSPO4 TNFRSF1A LMNA RAD51 SLC2A10 FKBP14 GNAQ ABHD5 EVC SNRPE ARX TP63 ARID1B STING1 NOTCH1 GPR143
ERCC3 EFL1 CHEK2 DDB2 DPH1 KRT74 KRT86 CHRND TBC1D24 WDR19 KRT25 ATM ARID2 SOX4 KRT71 RUNX1 PHF6 NF2 ABCC9 EDAR KCTD1 GTF2H5 KCNJ6 LZTR1 SMARCB1
EDA ADA2 RAD51C PPARG SRSF2 DCT MEFV FRAS1 SAA2 ST14 FLNA DOCK6 PEPD XRCC2 ODC1 HPS5 SLC39A13 TNXB PALB2 BLOC1S5 TP53 EVC2 XRCC3 BARD1 HPS4
CTNND1 DSE H19 NSDHL DNMT3A MAP2K2 CDSN XPC ANTXR2 STIM1 PTPN11 COL5A1 DNAJC21 ANTXR1 ANAPC1 COL3A1 MAP2K1 TSC1 SMARCA4 GNAS PRKAR1A PCYT1A RAF1 SOX11 CRIPT
PTCH1 DTNBP1 RPL21 CLCF1 KAT6B FOXL2 RMRP AARS1 MAP3K1 HPS1 OTULIN RNF113A NF1 AGPAT2 EDNRA EDARADD C1S EPS8L3 SRP54 TREM2 LSS ABCC2 HSD17B3 CIDEC ZPR1
MYO5A CAV1 TARS1 TYROBP ADAMTS2 MRE11 EOGT IFT43 SLC24A5 SPRED1 TET2 CAVIN1 IFT122 LMX1B BRCA2 STK11 SOX18 BRCA1 DCAF17 HPS3 CHST14 PSMB8 LIPH POC1A TYR
HSD17B4 GRIP1 FZD6 CARS1 PLCG2 CRLF1 AR ERCC1 FREM2 DPH2 PORCN ERCC4 SETBP1 ZNF469 TYRP1 SMARCE1 LYST KRT81 B4GALT7 MT-TS1 HR BLOC1S6 DSG4

Identifier: DOID:37
Synonyms: dermatoses; dermatosis; genodermatosis; skin and subcutaneous tissue disease; skin diseases; skin disorder
Parent terms: is a sensory system disease; is a integumentary system disease; is a Skin and Connective Tissue Diseases
Child terms with annotated genes: multiple cutaneous and mucosal venous malformations (1); autoimmune disease of skin and connective tissue (52); epidermal nevus (6); pigmentation disease (55); dermatomyositis (1); granulomatosis with polyangiitis (1); sweat gland disease (12); keratosis (62); dermatitis (34); scalp dermatosis (7); lipomatosis (4); photosensitivity disease (13); breast disease (28); mastocytosis (6); nail disease (12); hair disease (112); eyelid disease (10); rosacea (4); Infectious Skin Diseases (3); Skin Abnormalities (144); Metabolic Skin Diseases (16); Eczematous Skin Diseases (3); Skin Neoplasms (12); Erythema (5); Genetic Skin Diseases (250); Papulosquamous Skin Diseases (12); sebaceous gland disease (1); vascular skin disease (14)
